Organism: Homo sapiens
Source: Gene Ontology annotations
Aspect: biological process
Evidence codes: IMP mutant phenotype

Genes annotated directly (2):
- LRPPRC (leucine rich pentatricopeptide repeat containing): involved in, IMP PMID:22661577
- SLIRP (SRA stem-loop interacting RNA binding protein): involved in, IMP PMID:22661577

GO term: negative regulation of mitochondrial mRNA catabolic process
Any process that stops, prevents or reduces the frequency, rate or extent of mitochondrial mRNA catabolic process.
Identifier: GO:1905638
Synonyms: down regulation of mitochondrial mRNA catabolic process; down-regulation of mitochondrial mRNA catabolic process; downregulation of mitochondrial mRNA catabolic process
Parent terms: is a negative regulation of mitochondrial RNA catabolic process; is a negative regulation of mRNA catabolic process; is a regulation of mitochondrial mRNA catabolic process
Regulates: negatively regulates mitochondrial mRNA catabolic process
